Organism: Mus musculus
Source: Gene Ontology annotations
Aspect: biological process
Evidence codes: IEA electronic annotation; ISO sequence orthology; ISS sequence or structural similarity

Genes annotated directly (1):
- Cd24a (CD24a antigen): involved in, ISS; IEA; ISO

GO term: B cell receptor transport into membrane raft
The directed movement of a B cell receptor into a membrane raft.
Identifier: GO:0032597
Synonyms: B cell receptor translocation into membrane raft; B cell receptor transport into lipid raft; BCR translocation into membrane raft; BCR transport into membrane raft
Parent terms: is a B cell receptor transport within lipid bilayer; is a protein transport into membrane raft
